GO term: positive regulation of neuroblast proliferation
Species: Xenopus tropicalis
Database: Gene Ontology annotations
Description: Any process that activates or increases the rate of neuroblast proliferation.
Identifier: GO:0002052
Synonyms: up regulation of neuroblast proliferation; up-regulation of neuroblast proliferation; upregulation of neuroblast proliferation
Parent terms: is a positive regulation of neurogenesis; is a regulation of neuroblast proliferation; is a positive regulation of neural precursor cell proliferation
Regulates: positively regulates neuroblast proliferation
Aspect: biological process
Evidence codes: IBA biological aspect of ancestor

Genes annotated directly (1):
- dct (dopachrome tautomerase): involved in, IBA
